Gene set: EGR1 (part 1 of 3)
Species: Homo sapiens
Database: Harmonizome dataset ChEA Transcription Factor Targets
Description: early growth response 1. The protein encoded by this gene belongs to the EGR family of C2H2-type zinc-finger proteins. It is a nuclear protein and functions as a transcriptional regulator. The products of target genes it activates are required for differentitation and mitogenesis. Studies suggest this is a cancer suppressor gene. [provided by RefSeq, Dec 2014] (NCBI Entrez Gene Database, 1958)
Link: http://www.ncbi.nlm.nih.gov/gene/1958
Set type: transcription factor
Association: target gene-transcription factor associations from low-throughput or high-throughput transcription factor functional studies
Measurement: association by data aggregation

Genes (6643):
HIC1, PTHLH, NUDT21, IL16, BTN1A1, VAC14, REEP1, GABBR2, ELAPOR1, TRIM7, TYMS, ZNF383, FNTA, CREBL2, H1-6, PDE4C, EFNA2, CLK2, KLHL5, ENPP6, ZMIZ2, ANPEP, GALT, RGS8, ALB,
PPP1R2, SLC25A14, UBE2J2, VSTM4, S1PR5, OLIG2, UBE2E2, GRIK3, C8orf33, TRNAU1AP, SERPINA11, DNAJC21, FZR1, EZH1, SH3PXD2B, RFX3, CSNK1G1, GNG10, SMURF2, LCMT1, SH3RF1, PBX2, DHODH, PIM3, VEGFA,
LEF1, TANC1, PPEF2, DAND5, TWIST1, TGIF2, PI4KA, STKLD1, SOCS2, KLHDC2, KCNJ6, NMRK1, GABARAPL1, ZSCAN10, AGA, JAK1, CTRB2, DDX59, BANK1, NOD2, SRCAP, TKFC, H2AC4, NODAL, CLEC2D,
PTGDS, XRCC2, DLL1, LAMP1, UGT2B7, SLIT2, C19orf25, LCA5, NCS1, CA11, RTKN, DNAH5, LZTS3, TMPO, PAK4, PHACTR2, PTPRS, RHOC, KSR2, NCOR2, FRMD1, NRXN1, IGSF21, MYBBP1A, DOCK6,
XXYLT1, ALG14, CHCHD3, NRG2, INPP1, SELENBP1, HACD3, EBPL, SNAPIN, NUP133, NSG2, KREMEN2, RPS27A, KAT6A, PPFIA4, ZNF236, GBA2, HSD17B2, EBF1, HYKK, UAP1, NOL12, FMNL3, TRAPPC10, CGREF1,
NEK6, SREBF2, GIGYF1, NDFIP2, NADK2, KMT5A, GOT1, DUSP2, CRCP, ARL1, FRMPD1, SNX21, SUN1, CDHR2, BZW2, SMARCD2, ZNF580, PDGFA, SWAP70, EDC3, ZNF3, TNF, BMP4, SOX9, SOX8,
GRN, ZCCHC14, ATP2A3, CORO6, ZNF571, MAU2, SEMA4C, NKAIN4, STON2, AIG1, MEST, PSMB10, ERICH1, EDN2, PCYT1A, ZNF385A, SCPEP1, NAV1, HEXIM1, SEC24D, GZMM, SPACA4, FBXO7, SKOR1, FAM89B,
ARFGAP3, SEMA3B, ROR2, OTUD7A, EPS15, PPIAP9, ACTN1, C1QTNF8, FAXC, MPP2, IRX2, SHMT1, BTN2A2, MYL10, CFAP263, PTPRF, PRKD3, TRIM15, ADAMTS10, PALMD, HR, WDR45B, MYCN, BTF3L4, ANP32A,
RCOR3, ABCC8, MOV10, CRIPAK, TRIM72, PPIL2, TCERG1L, ITGB2, DDI2, ZNF775, CIAO1, PTPN6, CLCN7, ARRB1, MC1R, GPR15LG, TMCC2, HACL2, UCKL1, CCDC12, LGMN, GAB2, PRMT1, QRICH1, ANKRD13B,
CALML3, CHTF8, MMP2, FCHSD2, CUL1, TMEM243, CERS1, FAM53B, ACRBP, MYO15A, PLA2G15, AFF3, MAPT, SLC1A7, GDF11, SEMA5A, N4BP1, PLEC, ST6GALNAC6, AEBP2, CLIP2, UBE2V2, GGT1, TCF3, MAPKAPK2,
HJV, SEMA3F, SIGIRR, WDFY2, GNAZ, NAP1L1, PRPH2, EPB41L1, CD2BP2, SQLE, APPBP2, CAPRIN2, MAS1, SNX4, CFAP298, ITGA9, CCNY, CHAT, TIMM44, GGCT, ADCK5, NKD1, SLC22A1, NUCLEOLIN, AMN,
AGAP3, WRAP73, GPR27, MAPK3, CBX8, ACBD6, ASF1B, MAP7, ADRA1A, C19orf53, CLIC6, QSOX1, RETREG3, ARRDC1-AS1, RARRES2, MYBPC3, PEAK3, TOR1A, VAV3, SUN5, REPIN1, TLNRD1, C16orf46, CSNK1E, FASTK,
SDF4, NAGS, GSDMC, BTBD2, PAGR1, XYLT1, LARP1B, FAM222B, HCN2, U2AF1, CNDP2, SYNGR3, MCF2L, MAP2, INSM1, ZNF514, PYM1, TGFB1I1, MEGF6, TGFB1, MMAB, PHKA2, MCEE, NIBAN2, CCDC69,
SLC25A1, TLE2, TMEM18, MAPK15, GSC2, PCSK6, MED22, STIM1, LIG1, SLC12A9, AHDC1, TAF5L, LINC00482, MTRF1, TMTC1, TSNARE1, FZD7, STYXL1, TSHZ2, METRN, PPP1R11, BAZ2B, ANP32B, PRMT6, ISOC1,
FAM111A, CHDH, FAM120AOS, ZFAT, HNRNPUL1, CALML5, PMM1, PNRC2, FRAT1, ESYT2, FLJ42258, GOLIM4, FAM227B, FAM114A1, UPK3B, PLAUR, KCNA10, SRRM1, TMEM63C, PARM1, SPATC1L, ADCYAP1R1, TRIM36, GJA3, AEBP1,
PKP4, CLCN2, OASL, MORN3, BRIP1, POLRMT, MECR, SNX12, SBSN, SLC2A9, BCAS4, PNMA3, FLJ41733, EOLA2, MAG, VARS1, KRT16, RIF1, AQP1, PWWP2B, PC, BAZ2A, MLF2, MBOAT2, IL36G,
MINAR1, HOXB9, ZNF280B, SERPINF1, LPAR3, BAHD1, OLFM3, STMN4, ZFPM2, EXOC3L1, IRX5, NKIRAS2, TPM4, CHRNA7, CRYGN, PIP5K1C, TRIB1, DUSP9, CASP9, SPMIP8, RNASEH1, PHACTR3, PLCG1, MIB1, ESPN,
TMEM14A, TRIM58, ITGB4, TNS3, CLIC1, DNAJA1, TDRD6, RYR2, RDH16, CRIP2, LHX9, ADRM1, TAT, MAP3K12, MLXIPL, PFKP, SACK1C, CA10, WWC1, GTF2B, SCGB1C1, H2BC13, ITPR3, COBL, TBC1D9B,
ADGRG6, DPEP2, EPN3, CEP170, SMAD7, AHSP, MAPRE3, C1S, PCSK2, LCK, AHCY, SENP8, PTGR3, GRB2, IGDCC4, RALGAPA2, KRT18, PPP6R1, ADGRG1, CHST3, CKB, TALDO1, COPRS, DNAH1, CSRNP1,
ERC2, RPS6KA3, ADAMTS2, CHRM3, TPRN, DYNLT2, LRCH4, H2BC9, TJP2, AUTS2, PRSS8, MSI2, NRM, PTDSS1, CCNF, AATF, XRCC3, MDFIC, PTGES, RABL6, RNF19B, ASXL2, KIAA0753, ARRB2, DLG5,
LYST, OSGIN1, NR1H4, MAP3K4, LCN2, ITM2C, POLI, ZNF704, TSSK2, NACC2, EGFLAM, ZAN, TRIM63, TNFRSF13B, PROCA1, CAMSAP1, ABHD17C, GPRC5B, AFTPH, MRPL48, CASZ1, CDC23, SIX3, TNNT1, CTF1,
FBXO24, BCAP29, DCUN1D3, RASSF5, GALR3, ADGRB3, ZC3HAV1, DNASE1L2, RBPJ, PRPF40B, STK40, PILRB, CKS1B, AIFM3, TMEFF2, HADHB, MEX3D, HAPLN3, CXXC4, SIAH1, H2BC17, EFCAB11, TUFM, ST8SIA1, HAPSTR1,
CDT1, BAGE3, PTPN4, MDGA1, GPLD1, KIAA0930, PDGFD, TFE3, GPR137, ZIC2, GGNBP2, RUNX1, CDC27, PACRG, CPNE4, SLC9A5, HSD17B13, NAMPT, SLC38A3, FAIM2, CD247, CSK, PHYHIP, NQO1, CSNK1G2-AS1,
OLIG1, MEGF8, LRRC56, TIAL1, NFKBID, KSR1, ZNF799, MIR1-1HG, MTCO2P1, LTBP4, FUBP3, ACBD7, TRIM2, CHEK1, BHLHE40, HSPA4, CACNA2D2, KRAS, KBTBD8, AVL9, CLCNKB, KCNG1, SEC13, KCNAB2, GRIN2D,
PDCD7, CDK18, COX20, BANF1, WNT7B, HSD17B10, RRM2, SLC22A4, CIB1, RAB43, MKRN2OS, TFAP2D, MAP4K2, TRIM39, RBSN, CCDC51, ZNF575, UNC79, TBXA2R, EEF1A2, FZD10, CDH23, HIP1, TMEM14B, IRF7,
GPX7, CPEB2, AKR1D1, HOXD4, SH2D4B, NUDT14, PRPF3, ADGRA3, TRIM26, SLC17A4, LTO1, PURA, CACNA2D3, CBARP, CXCL9, STRIP2, BCL7A, SZRD1, MLST8, CUL4B, PID1, MAML3, DBP, NOTCH3, GATD3,
ZDHHC18, SMAP2, GABPA, NCALD, ZZZ3, GARS1, CEBPA, RAB11FIP5, BMPR2, VPS9D1, EDIL3, NIP7, DENND2C, COMP, DOCK2, CCKBR, CA14, RHBDD2, IFNL2, EPHA10, ORM1, CHD4, SPRY4, SPACA3, SLC17A5,
CPA4, BSDC1, INTS10, TIAM1, ACTR8, TAGLN, PFKFB2, NSUN4, MKI67, SPAST, CMTM1, ABTB2, ANKRD12, MYRIP, SOX7, FGG, APOC4, TGFBR3, GPR155, TMPRSS5, EFHD1, MLXIP, CSF3, TTC39C, ST8SIA6,
PBX3, WNT10A, SMIM19, SCN2B, KIF13B, VPS26C, DYNLRB1, AP3S1, BRME1, BRDT, EP400, ADAMTSL3, ETV4, NEB, SLC25A39, NT5C3B, ZMPSTE24, GSDME, SIT1, RCC1L, DLC1, EPPK1, ARMC10, CELSR2, SNX25,
DACH1, PDP1, HGS, KIAA1191, ZNF653, SOD1, LNPK, WNT3, COL9A1, SLC38A12, SETX, B3GALT6, TARS1, NAPA, PRRT2, DOCK5, DCP1B, PTGER3, HUNK, GFRA3, ZER1, CPAMD8, ANXA7, CRYM, ELOVL1,
ATP23, COX6B2, AK1, EEIG2, FBXL3, PACS1, WHAMM, ACAA2, YWHAQ, VAMP3, SIN3A, SNAP47, H4C9, ADAMTSL4, PLEKHA7, RPL3, LYPLA2, UBASH3A, SLC4A2, SNORD93, TSC1, FASN, NALF2, PLA2G12A, MAT2B,
PPA1, CNN2, RHOV, CACUL1, MATN1, ECHDC1, FAM135B, PRKAR1A, IZUMO1, FAM167B, RAB14, TRMT9B, MTRES1, BPIFB3, CRIM1, CYB5B, PNRC1, TSEN54, TMSB10, GPR63, GTPBP4, MTSS1, PGD, STX10, EOLA1,
E2F5, GLTPD2, NTNG2, ALKBH6, NCAN, KCTD2, APH1A, XRN2, FGF5, GMIP, C19orf47, MTHFD2L, KDM3A, ZNF747, NUDT12, HIP1R, PDE6G, HADH, NOPCHAP1, GLI1, CLN6, WDCP, KLF3, COL7A1, AUH,
PORCN, MMGT1, PARK7, LPCAT1, GRTP1, MYBPH, ARPC2, PDIA6, TAMALIN, HMGCS1, RFX1, MARCHF5, DNPEP, SHMT2, SACK1F, NECTIN4, NLRC5, GET4, GRAP2, GADD45A, RCHY1, DLGAP2, MALSU1, CUL3, GSG1L,
HMG20B, KDELR3, GTF2IRD1, PDCD10, NDE1, SYCE1, DCUN1D4, RNPEP, DGKE, STK26, ADARB2, AOPEP, SEC22B, SARS1, MMEL1, RNASE10, THOC7, ENTPD4, TUBB6, FKBP8, TIMP1, SPTB, CLP1, ORM2, TMEM184B,
C10orf53, KIF1A, KRIT1, SLC16A1, PPP2R2C, QRICH2, CHAF1B, GDPD5, ABHD14B, POLE, POMGNT2, ZNF207, RPL10, JAKMIP3, BSN, NOS3, NPR1, CDC37, MTPN, SLC29A2, IGSF23, ZNF202, SCHIP1, MYO3B, SLC49A3,
TSLIG3B, RPL15, B3GAT2, DLG4, KLF13, RNF216, SLC10A5, WDR6, RGCC, NPHS1, PHTF1, SMAD2, TMEM63B, NFIA, TINCR, RAB26, ADCYAP1, DENND1B, THOP1, NEUROG1, CACNB3, PACSIN2, VPS52, KLC1, ONECUT2,
CDH5, FBLN1, CRISPLD2, ATP6V0A2, FAM53A, PPRC1, FANCC, IFT140, XKR6, ZFAND4, MRAP, GSDMA, CYP4A22, LPXN, CLIC3, VAMP4, CHST11, LAMA5, RIMBP2, SIX5, HOMER3, PYCR3, GAA, SPATA46, ARMC2,
TTC33, ZBTB16, PLEKHA6, LOC399900, CCHCR1, RBFA, CPA5, OAF, TUSC3, WBP2, MDK, EPHB6, NFATC1, DUSP14, LRCH1, ESRRA, NUAK1, CCDC102A, SLPI, PSEN2, PRG4, SMCO4, USP36, CMIP, EFNA5,
ARHGAP27, MIS18A, RRAS2, SEC14L1, SYNGAP1, PPARD, WDR88, PAFAH1B2, CD63, REPS2, BEST1, PUS1, RASL11B, TMT1B, NFYA, HECTD1, CADM4, ASAP2, TAF6L, RBPJL, UPF3A, RABGAP1L, PER1, B4GALNT3, HGD,
LAPTM5, FCGBP, B3GAT3, HSPBP1, FAM81A, ZMYM5, NETO1, CALM1, ERC1, GGA1, CCDC3, PSG4, CUL5, EEIG1, FAM47A, NAV2, LCT, THTPA, CLDN8, SARM1, DNAJC28, RGS12, ERBB2, NKX2-5, GC,
LITAF, GPD2, KCNG4, HOXD11, ZNF33A, SHANK1, CD151, NABP1, SALL2, SKIL, ADAMTS8, SMIM14, ABHD12, ZYG11B, NISCH, CENPT, VPREB1, FZD2, DVL2, GSN, SH3TC1, LGALS9, HIF3A, ZDHHC12, ANKRD37,
PCBD1, SRD5A1, SS18L1, NINL, CDC42EP4, FBXL18, CCM2L, PLSCR1, LUC7L, GSTA5, ESRP2, SIRT4, MIF4GD, TXNDC16, LSAMP, ARSF, CASP1, UNQ9370, BMP8B, BMF, SARS2, CBX7, TRARG1, AXIN2, VASH2,
DRC4, CABIN1, TP53INP2, CRTC3, FGF22, SNAPC2, ATP2B4, DCAKD, NUP188, TLE5, QKI, KCNK5, FBXL13, TGM4, POU4F3, PTPN23, GALNT12, ELF5, EGR1, LBP, ZNF442, INSIG1, BARX2, PALM, ARNT2,
AADAC, FHIT, THAP2, ZNF140, ZNF398, HDAC2, SOCS3, CPLX2, PLXNA4, PPP3CB, TBXAS1, FOXQ1, ANKRD29, PRKAA2, CBX3, TSC22D4, PHF21B, NAT9, CTSB, FBXO25, APOA1, DDX23, WDR25, CHCHD7, CLDN7,
LDAH, EXOC3L2, PRDX1, ZNF213, ACACB, STMN3, DEDD2, STAT5B, PNKD, ZBTB39, H4C4, UPB1, TNFRSF4, ZHX1, EDC4, TPPP, TUBB2A, ZNF282, PABPC1, DPP10, B4GALT1, ANXA3, UBE2Q1, CLDN9, DAPK1,
PPP4R3A, MAP2K2, NCAPH, AGBL4, TNS1, NFKB1, PRG2, POU3F3, C8orf48, SLC22A23, SPRED1, PRSS22, ANTXR2, SPSB1, TP53AIP1, DUSP22, F3, ZDHHC2, DUSP6, DYNC1LI2, KCNK15, TMEM132B, ADAMTS12, PTPRD, ZNF471,
SKI, FBXO47, CLEC3B, MARVELD1, KHDRBS1, SNX6, ATP11A, SIX1, C1orf159, CHRNA2, PCNT, ABHD8, SPAG16, TANK, PRKRIP1, CCDC186, ATP5MC1, HOXB4, ARSI, SLX4, ABCD1, NUDT3, TMEM105, DCXR, PDAP1,
LENEP, ROR1, KDM1A, GSTM5, STXBP1, TSPAN10, NPLOC4, DCAF13, SLC25A4, MAP2K3, TMEM60, DNAH3, ATCAY, MKNK2, SDHAF1, MCHR1, AKR1C3, TP53RK, DMPK, WDR41, SUMO3, GABRD, PHAF1, DIPK1A, RAN,
SLC2A1, MOSPD3, FAM3C, LAMC3, DNMT1, RIPOR3, NCAM2, CDKN1C, TFAP4, PHF10, KIF21B, XDH, AGMO, ZFTRAF1, FOXC1, TRIM29, INTS4, CEMIP2, OGFRL1, TBC1D20, SHC1, KCNK4, SCARB1, BRSK1, SBF2,
SVIL, H4C8, PARP8, TMEM263, ZDHHC11, CROT, ATP6V1B1, GALNT9, ZNF565, TNNC2, CYP3A5, LY6D, MRTO4, CDH13, PLCH2, CYP2B6, VPS28, ITPR2, ATF4, GPR37L1, TMEM143, AURKAIP1, LGI3, GRHL1, MTUS1,
COA6, TBC1D24, KLHL26, MYH11, PLEKHH3, SAA2, PODXL, KLHDC4, SERTAD2, ANKRD9, CTNND2, FAM20B, CAMK1G, H4C3, POPDC3, BLCAP, PDE4DIP, KIAA1217, TGFBR1, ARHGEF26, SLC12A7, ANXA11, STK33, H2BC14, PDE10A,
B3GALT4, RUNDC3B, STMN1, PHF1, LRRC42, MAP3K10, C1QL1, CBFB, MT1DP, UBP1, NFIB, HEXD, PSMA4, INPP5B, PTGER1, GPT2, SSTR3, GABARAPL2, SMARCD3, TJAP1, ZBTB7C, NRTN, ATP5PD, MAPK8IP2, CES1,
S100A5, HSP90AA1, SRF, SCN10A, TAC1, DOCK11, GIPR, SEZ6, H3C6, RAPH1, NAIF1, MUC4, FBXO3, AKT3, KIF2C, BRINP2, ADAM17, MED14, KMT2E, FKTN, NUP153, THAP7, GRIN3B, ATN1, RXRB,
PKD1, KLHL8, YBX1, GPR35, LYL1, GAL, SLC9A2, TRIM71, TNFAIP6, RREB1, FICD, MPHOSPH9, RBKS, RGMA, ITPK1, CACNA1A, TRIO, TBL2, PLXND1, KDM4C, TRIM27, TRRAP, GRK5, AIRE, JAGN1,
DDIT3, MFSD12, KCNQ1, EEFSEC, EEF1A1, PDXK, PRSS23, HEATR3, VANGL2, TIMP2, TEKT2, B4GALT5, CATSPER4, POGK, DAP, SLC12A3, COQ8B, SGCD, ZNF584, SNRPA, ANKFY1, SERPIND1, PANK2, BRD4, RNF157,
SHROOM2, ERVFRD-1, SH3GL3, SMO, PRKAR2B, C12orf42, PABPN1, GPC6, RAB12, GSTM2, FAM169BP, FYN, VPS41, USP5, FDX1, TTC22, ZNF319, SH3GLB2, CTNNBIP1, TCP11L2, GPATCH8, ALMS1, C6orf47, ITGAM, ELK3,
PGM1, ARHGDIA, POR, FEZ2, NR2F6, PCBP1, ST6GALNAC4, NSRP1, ADARB1, ARHGAP8, MED8, STX8, TGM2, PGM3, DFFB, CMTM3, CRYBB2, CALM2, SCARB2, LRP8, IFNGR2, POM121, DNAJC14, TMEM144, CSNK1D,
LIMK1, DAGLB, MATR3, VSTM2L, ATXN2L, PAX7, LINC02908, CDC45, PTP4A2, CHAD, RNF121, MAFF, CDKAL1, CFD, UBASH3B, LINC00479, L3MBTL1, FOXA1, ARTN, COXFA4, PRRC2A, SLCO4A1, RNF220, MIR9-1HG, FBXO34,
TMPRSS3, HDHD5, ASPSCR1, ZBTB2, KCNN3, HEXIM2, SLC38A7, WDTC1, CNGB1, AK8, ANKRD42, MED26, NCDN, TCF7L1, LINC00114, PBXIP1, ITIH1, NLRP3, IDH1, LCN15, LRP1, CATSPER1, BPIFB2, ATP6V1B2, TFR2,
LHX6, WBP4, YIF1B, SOX11, MAP6D1, CHGA, ADA, B4GALNT4, ELMOD1, FAM174A, PREX1, SACK1H, ZBTB21, NT5C1A, PIK3CD, SIRT2, TERF2IP, SCP2, MRGBP, GNAI1, CYP17A1, DMRT1, ARL2, DMAP1, RGS17,
CPLX3, ZNF266, ACSL1, TOX, RALGDS, TSC22D2, DARS1, PPIA, RPS5, TECPR2, C1orf174, GSTA2, SLC6A18, G6PC1, PAX8, PDE4A, MOCOS, BIRC5, STX1B, RASGRP2, PDPK1, PER2, ZNF511, KRT36, NDRG2,
ATAD3A, ALDH5A1, FNDC4, TMEM200B, FDXR, CAPN7, RAB2A, KRT3, ARPC3, HCAR2, ADHFE1, ST14, VTI1A, TFEB, CHMP2A, PRDM15, WDR76, C11orf24, PAQR5, TBC1D16, ANKS1A, CRYBG2, EIPR1, RHBDL1, SLC75A1,
RBL2, TUT7, GSK3A, POLR3E, S100A7P3, LONRF3, AKNA, OTUD4, SLIRP, FHIP2B, COPE, AADAT, TDRKH, OPHN1, EML1, WDR37, CNIH2, PROZ, VPS35, HCN4, UBL4B, COLGALT2, NAA40, CCDC82, AMOTL1,
HSP90B1, HBEGF, KISS1R, PSD, CAP2, ELN, DNAH7, SRPRA, TSPAN4, TAGAP, CELSR1, SOX21, ECEL1, SLC30A1, MAN2A2, SLC9D1, ARSB, VNN1, ATP6V0A1, SLC60A1, CCDC92, UBAP2, ZNF366, TBX4, ADIPOQ,
KAT8, IRX3, FOXD1, PDPR, TRA2B, DESI2, LMOD1, TMEM39B, ZNF710, P4HTM, SPAG7, PRPF6, WDR97, CERK, CAMK2N1, XPO5, PUSL1, POMT1, ERG, TASP1, GMFG, FAM78B, FBXO10, MFAP1, SNTB2,
SLC30A6, MXD4, RPS6KA5, NRG3, CYP2E1, BTRC, MDGA2, USP2, PHF19, WDR62, PRIMA1, ZNF410, KRT86, CCND1, ZNF169, SLC44A2, TOP1MT, SEC24B, BAIAP3, STEAP3, BCL3, ZMYM2, PIGV, CLIC5, ZNF784,
LGALSL, HSD17B4, GPR107, NUP58, SAP130, TIPE3, KAZALD1, EFNB3, SMAD6, LCN10, CYP7A1, FOXK2, ADCY1, SYNCRIP, LIMS1, AXIN1, AGXT2, SCOC, CLIP4, UGT2B10, NCOA2, MGST3, ABCB1, CPLX1, H3-3A,
GSTA3, ADSS1, EHMT2, ADAM11, THRB, EEF1AKMT1, SH3BP5L, BTNL9, CNNM3, MICAL2, SYNGR1, SET, ZDHHC9, TCFL5, INPP4A, CDH12, CHRNB4, KCNH6, DUSP16, CPA1, LMBR1, GNL2, TCF7, PANK3, NPAS3,
CDC42BPG, VPS45, MED6, DCANP1, NTSR1, FGF18, KIR2DS5, EPHA2, NDUFV2, CNN1, PLAGL2, ERBB4, BMP7, IGLL1, VCPIP1, DGKQ, YTHDF2, CNOT3, SP2, TRAPPC3, RNF207, CALD1, ELL2, TAB2, GNAO1,
OTUD5, NT5DC2, SUSD3, SMURF1, KCNF1, WDR27, PARD6B, CCDC15, CHID1, KMT2A, BNIP3L, RENBP, ZNF146, TNFSF9, RNF24, CIRBP-AS1, CAMTA2, SERPINE1, TPGS1, BCAM, MTMR12, UHRF1, RPL3L, HSD3B1, PPM1B,
LDLRAD4, WIPF1, SHCBP1L, RNF138, ZCCHC12, EAPP, PTPRT, TSPAN13, DPH6, KCTD9, ZNF503, KPTN, BCKDHB, PALM2AKAP2, PNP, TLCD1, IL6ST, COPS9, CRTC1, ZC3H15, SH2D1B, GRHPR, MAPK13, RELT, RPS6KA2,
TIMM21, POMC, LDLR, UBE3D, LCN12, TOR3A, HHIP, TBC1D22B, HS3ST4, ZNF345, C2orf42, HPD, SLIT3, GPC1, THYN1, SYNM, CLPS, BANP, KCNIP2, CYP46A1, SLC33A2, FAM186B, SLC27A5, TRPV3, GRAMD1A,
TBX15, HAS1, MRPS18A, SH3KBP1, RUFY2, TBL1XR1, TTC7A, UNC5B, TUBB, SERPINA13P, PRXL2C, CAPN1, HTR5A, COMT, IRAK1BP1, MPPED1, MSI1, MOCS2, PPP1R14B, RERE, PTCD1, HSF4, NOC4L, POLD1, ATF3,
PIGQ, HSDL2, LHPP, BPHL, INPPL1, ATOSB, FCER1G, AGO1, DCAF7, DGKZ, ASAP1, CLEC16A, GET3, AKAP12, FIGN, CRYL1, GPR153, RAPGEF1, ACACA, RNH1, MVD, TNFAIP3, PITPNM1, DCAF10, KLHL17,
GBF1, ADRA1D, MAP2K1, TSPAN31, B4GALT7, MMP9, SYNC, CBL, ELL, SNRPN, SLAMF7, BRD2, TESK2, PKD1L2, BCL7B, CDC5L, ADK, RANBP10, RASGEF1C, CACNG2, MAPK11, GTF2A2, ZNF48, TNFRSF1A, SPCS2,
PISD, S100A14, NRBP2, HLF, KAT2B, ASPA, ANO1, ZNF683, KCNK1, NOTCH1, ALK, AGAP2, COASY, B3GALNT2, LUZP1, EFCAB13, TENT5A, LIFR, PTPN1, H1-5, ZNF284, RCSD1, EPHA8, RNF44, CZIB,
USP51, NUDT4, TRIM24, RASSF3, NPC2, H2AC14, PAQR9, SNX20, LSG1, WBP1L, FLJ45248, RRAGC, PTH1R, CUEDC1, TSPOAP1, ADD3, CORO1C, GNG8, ORAI1, WASF2, PLEKHJ1, ARPC1B, ZMAT4, NXPH4, HOXA2,
JOSD1, GPR150, FADD, IL17C, PRODH2, ME1, SLC6A11, H2AX, SPAG9, PRDM8, FHL3, LCORL, ETV2, C1QL4, PPP2R5D, TAF8, CAPNS1, PKP1, ASB13, FOXF1, EPHX4, KIAA0232, KMT2C, NAPRT, HYCC2,
ARHGEF10L, ADGRF1, TTF2, UNC5A, CSMD2, PIDD1, NACC1, MAPK6, GPR161, NFAT5, PFKL, CCDC141, CDC16, KL, PHPT1, ALLC, GLI4, SHLD2, TTC9B, ULK1, DYNLT1, KMT2D, WWOX, GGT7, ADCY5,
LHFPL4, ATP6V0D1, MEMO1, LY6G6E, MCAM, DONSON, PDLIM7, RANBP3, TDO2, PRPSAP2, RAB40A, GPR88, ARHGEF1, CDH1, SPHK1, RIPOR2, CABLES1, ARHGEF4, H2BC3, GMEB2, VASN, CREBRF, COLEC11, KLK13, IQCC,
ADTRP, ZBTB18, CREB5, DAB2IP, SCCPDH, R3HDM4, INO80, AGTRAP, GLCCI1, PRPF18, RD3, H4C12, EXOSC4, ERBIN, MORF4L1, RAB23, IL32, OSBPL7, FKBP10, KIF7, RXRA, KCTD3, RAB8A, EGLN2, TRIOBP,
USP21, ETFRF1, ADGRL1, ANAPC7, PRSS12, JAM2, CILP2, TRIM11, PURB, ZNF189, PCBP2, SLC17A9, ASAP3, PITPNM3, FOXD3, MYL6B, CHCHD10, CACHD1, NEU4, RASGEF1A, ZCCHC9, SENP6, SS18L2, ITGB1, PDZD2,
CHIC2, MLEC, SPTAN1, ANP32E, GABBR1, GGTLC2, ZDHHC17, SLCO2B1, RIMS4, TTLL9, XAB2, MARCHF10, CYGB, COL15A1, SLC35B4, OOSP2, PRSS36, TMC8, KCTD12, FAM241A, FLJ16124, PAK6, EVL, BCL11B, NOL4L,
SCUBE3, PGC, THRSP, ASTL, ERI3, UBE2O, PENK, PHF14, BCL2L1, MTMR8, ABCF1, NELFE, DNAH8, PUF60, CACNA2D1, DNMT3L, EEA1, VAPA, GABARAP, NOCT, TOP3B, RCAN3, TBL1X, PANX3, NXNL1,
PPP3R1, CYP2C8, ANKRD13D, DAXX, SARNP, SAFB2, SLC50A1, LASP1, ECHDC3, RBBP7, ENTREP1, PABIR2, FBXO31, CYB561D1, RASGRF2, GABRG3, GYS2, LHX2, ZFYVE19, KDM4A, ACTL6B, BCKDK, TSC22D1, LAMC1, KDM2A,
APOBEC1, TAP1, WNT7A, SCLY, MPP1, TRIB2, GNL3L, NSMF, SLC39A1, AGRN, SCD5, ACTR3, ABCC6, TMEM9, TSPAN5, HNRNPLL, ALX4, CERS6, RWDD3, LONP2, CACNA1H, GBX2, MYO1D, HK1, POU4F1,
GRM4, RAB40B, FBXW8, GTF3C6, OLFML2A, FAM89A, SRXN1, CAMKK1, NECAB3, SCARA3, DENND4A, DHRS13, SMPD3, RIC8A, ABCC3, DENR, NUAK2, HYDIN, TSGA10, NOVA2, TLCD5, TAOK2, DUSP3, CCDC28B, SACS
